# positive regulation of protein polymerization

Organism: Sus scrofa
Source: Gene Ontology annotations
Aspect: biological process
Evidence codes: IBA biological aspect of ancestor; IEA electronic annotation

Any process that activates or increases the frequency, rate or extent of the process of creating protein polymers.

Genes annotated directly (4):
- TPPP (tubulin polymerization promoting protein): involved in, IBA; IEA
- TPPP2 (tubulin polymerization promoting protein family member 2): involved in, IBA
- TPPP3 (tubulin polymerization promoting protein family member 3): involved in, IBA
- TTBK1 (tau tubulin kinase 1): involved in, IEA

Further genes annotated to more specific terms (48):
- CDC42EP4 (CDC42 effector protein 4)
- DRG1 (developmentally regulated GTP binding protein 1)
- AMBRA1 (autophagy and beclin 1 regulator 1)
- BAIAP2L2 (BAR/IMD domain containing adaptor protein 2 like 2)
- SLAIN1 (SLAIN motif family member 1)
- CDK5RAP2 (CDK5 regulatory subunit associated protein 2)
- LMOD2 (leiomodin 2)
- CCL26 (C-C motif chemokine ligand 26)
- CRACD (capping protein inhibiting regulator of actin dynamics)
- GIT1 (GIT ArfGAP 1)
- LMOD1 (leiomodin 1)
- PTK2B (protein tyrosine kinase 2 beta)
- NUMA1 (nuclear mitotic apparatus protein 1)
- CDC42EP5 (CDC42 effector protein 5)
- DCTN1 (dynactin subunit 1)
- HSPA1B (heat shock protein family A (Hsp70) member 1B)
- NCK2 (NCK adaptor protein 2)
- CDC42EP3 (CDC42 effector protein 3)
- HSPA1A (heat shock protein family A (Hsp70) member 1A)
- FER (FER tyrosine kinase)
- CDC42EP1 (CDC42 effector protein 1)
- BAG4 (BAG cochaperone 4)
- EVL (Enah/Vasp-like)
- ANKRD53 (ankyrin repeat domain 53)
- ALOX15 (arachidonate 15-lipoxygenase)
- NCKAP1 (NCK associated protein 1)
- FCHSD2 (FCH and double SH3 domains 2)
- NCK1 (NCK adaptor protein 1)
- CSF3 (colony stimulating factor 3)
- FCHSD1 (FCH and double SH3 domains 1)
- CARMIL1 (capping protein regulator and myosin 1 linker 1)
- CKAP5 (cytoskeleton associated protein 5)
- RHOA (ras homolog family member A)
- PRKCE (protein kinase C epsilon)
- CCL11 (chemokine (C-C motif) ligand 11)
- SKA1 (spindle and kinetochore associated complex subunit 1)
- FES (FES proto-oncogene, tyrosine kinase)
- AKAP9 (A-kinase anchoring protein 9)
- CLIP1 (CAP-Gly domain containing linker protein 1)
- SNX9 (sorting nexin 9)
- VASP (vasodilator stimulated phosphoprotein)
- CTTN (cortactin)
- SLAIN2 (SLAIN motif family member 2)
- MECP2 (methyl-CpG binding protein 2)
- C1H15orf62 (chromosome 1 C15orf62 homolog)
- BAIAP2L1 (BAR/IMD domain containing adaptor protein 2 like 1)
- ARF6 (ADP ribosylation factor 6)
- CDC42EP2 (CDC42 effector protein 2)

Identifier: GO:0032273
Synonyms: up regulation of protein polymerization; up-regulation of protein polymerization; upregulation of protein polymerization
Parent terms: is a positive regulation of protein-containing complex assembly; is a regulation of protein polymerization
Regulates: positively regulates protein polymerization
Child terms with annotated genes: positive regulation of actin filament polymerization (31); positive regulation of microtubule polymerization (16); positive regulation of free ubiquitin chain polymerization (1)
